# thymine catabolic process

Organism: Sus scrofa
Source: Gene Ontology annotations
Aspect: biological process
Evidence codes: IBA biological aspect of ancestor; IDA direct assay; IEA electronic annotation; ISS sequence or structural similarity

The chemical reactions and pathways resulting in the breakdown of thymine, 5-methyluracil, one of the two major pyrimidine bases present (as thymidine) in DNA but not found in RNA other than (as ribothymidine) in transfer RNA, where it is a minor base.

Genes annotated directly (2):
- ALDH6A1 (aldehyde dehydrogenase 6 family member A1): involved in, IBA; IEA
- DPYD (dihydropyrimidine dehydrogenase): involved in, IDA PMID:34032117; IBA; IEA; ISS

Identifier: GO:0006210
Synonyms: thymine breakdown; thymine catabolism; thymine degradation
Parent terms: is a pyrimidine nucleobase catabolic process; is a thymine metabolic process
